Organism: Mus musculus
Source: Gene Ontology annotations
Aspect: biological process
Evidence codes: IBA biological aspect of ancestor; IEA electronic annotation; IMP mutant phenotype; ISO sequence orthology; ISS sequence or structural similarity

Genes annotated directly (7):
- Mtm1 (X-linked myotubular myopathy gene 1): acts upstream of or within, IMP (occurs in skeletal muscle tissue) PMID:18434328 | involved in, IMP PMID:21135508; IBA; IEA; ISO
- Atcay (ATCAY kinesin light chain interacting caytaxin): involved in, ISS; ISO; IEA
- Trak1 (trafficking protein, kinesin binding 1): involved in, IBA
- Msto1: involved in, ISS; ISO
- Hap1 (huntingtin-associated protein 1): involved in, IBA
- Dnm1l (dynamin 1-like): involved in, IEA
- Slc4a5 (solute carrier family 4, sodium bicarbonate cotransporter, member 5): acts upstream of or within, IMP PMID:21705333

Further genes annotated to more specific terms (18):
Armc1, Bhlha15, Cluh, Dynll1, Epcip, Kat2a, Kif5b, Lrrk2, Mapt, Mfn1, Mfn2, Myo19, Ogt, Opa1, Pkd1, Synj2bp, Tspan4, Tspan9

GO term: mitochondrion distribution
Any process that establishes the spatial arrangement of mitochondria between and within cells.
Identifier: GO:0048311
Synonyms: distribution of mitochondria; mitochondrial distribution
Parent terms: is a mitochondrion localization
Child terms with annotated genes: intracellular distribution of mitochondria (12); mitocytosis (8)
